SNU-484
Homo sapiens, Harmonizome dataset Klijn et al., Nat. Biotechnol., 2015 Cell Line Gene Expression Profiles

Human gastric cancer cell line. (BRENDA Tissue and Enzyme Source Ontology, BTO_0003479)

Set type: cell line
Association: gene-cell line associations by differential expression of gene across cell lines
Measurement: gene expression by RNA-seq

High expression (1083):
POC1B, AFG2A, FZD1, CRPPA, CCDC102B, ANKMY2, KBTBD2, COLGALT2, ITGAV, ALCAM, SFMBT1, LIMS1, BPNT2, BMPR1A, SLIT2, TMTC3, PEDS1, AGPAT1, DENND5A, WDR13, COL5A2, RNF207, LTK, MAP2, SNX14,
FAM171B, ZC3H15, SBF2, TOR1AIP1, MIR1915HG, TMEM41B, UACA, PHLPP1, LRRC73, NFAT5, BAG6, USP25, ZNF100, HTR7P1, LOC730098, CDIN1, LOC401068, ENC1, BZW2, ABI2, GPS2, TMEM88, COQ8B, ARL4A, PHF6,
SERTAD1, STARD3NL, RAPGEF2, PRICKLE1, DLG4, MYO1C, SEMA3A, KIF4A, ARL10, USF3, SPATA2L, ARL13B, PDGFC, CEP290, AP4M1, DLX2, RERE, ANXA1, TAF9B, TRIM17, ZFP30, ZNF607, MAMSTR, PTPN21, XXYLT1,
MTERF1, DVL3, NATD1, NAA40, ARL5B, RP9P, IPO5P1, TADA3, CXADR, FAM169A, USP16, TFG, ENAH, SCG2, AKAP9, NEO1, DLX1, ZNF431, TMX3, ALDH7A1, ZNF699, PDZD4, DPF1, LOC100287808, SLMAP,
PRX, FAM168B, ZNF678, ZFP14, DUSP6, ZNF624, LAG3, SP4, CEP19, TNFSF4, MAPK9, LOC728752, SLC6A16, HUS1, ZNF571, LOC100507460, SKIDA1, ZDHHC4, IMMP2L, SENP5, WTIP, LRWD1, ZNF45, RNF216P1, HEY1,
CSRNP2, TUBB1, PAK2, TMT1B, DST, UBP1, ACADVL, SLC25A35, TPI1P2, PNPLA6, KCTD7, ZNF420, DALRD3, POC1B-GALNT4, ZNF283, REEP2, TMEM44, EP300, TBKBP1, NPAS1, GALNT4, SENP2, B4GALNT1, BRAT1, INTU,
WNT3, MYL12B, DVL2, ZXDA, GAS2L1, ACTRT3, RING1, DDAH2, DZIP3, IGF2BP2, IPO7, SIX5, DLK2, CTSZ, PTCH2, GCGR, TBC1D32, LY6G5B, ARID3B, IFT22, FLCN, TMEM200B, ZNF608, NCOR1, ZBTB5,
MNT, EMP1, VCL, ATAT1, ZNF124, ACOT7, ZBTB11-AS1, MAP3K6, HOXA5, PARD6G, ASMTL, HIP1, CBARP, PLEKHG2, SMARCD3, SELENOH, C1QL4, SCRN1, ZMYM4, LIN7B, NSD1, LTN1, XPO1, OSBPL9, NR2C1,
ZNF778, PTMS, SPATA31H1, FAM131A, CEP70, POTEKP, SSPOP, ZDHHC23, CC2D1B, ARCN1, GNAI1, APBB2, KCTD11, KIFC1, LRRC23, TP53I3, MAP6D1, MBIP, FGD5, SKIL, IL11RA, CYFIP1, GLI1, GMFB, AKIRIN1,
PROSER2-AS1, USP22, RAD54L2, PLEKHA8, COPG1, PYGM, FAM217B, RND2, ZNF513, SMARCA1, MYO9A, ZFAND3, PDZD7, LRCH3, FBF1, CBL, TJAP1, PCBP4, TRIP12, LOC284023, USP11, ALKBH5, CCDC126, CHST14, COXFA4,
RGS5, ITSN1, SAMD1, NUDT1, SEPTIN7, ULK2, SEC61A1, ZNF573, COMMD4, ZNF566, DUSP3, FAM151B, SMO, SPRY1, GABPA, ABCF1, CIP2A, RNF187, TOPBP1, PROCA1, CPT1C, ZNRF2P1, TEAD4, ZNF786, MEA1,
ARIH2, ID3, ZNF621, KLF7, TRNAU1AP, PIP4K2B, UBL7, TTC31, ATP11B, PRRT2, TAOK1, ZNF853, BRD2, MRAS, DPH6-DT, RBM25, SNX4, BRPF3, GOLGA3, PPIC, LAMB2, JPH3, NPHP3, ATP5F1E, CCN2,
SLC35A5, SLMO2-ATP5E, ZNF239, UBL7-DT, RNF2, TUG1, ARHGEF26, SEPTIN10, GNB1, QRICH1, PRKCI, SYNGAP1, EDC3, GOLIM4, GNAS, GATAD1, ADGRB2, PSMD6-AS2, DNAJA1, ANKRD24, NF1, DNAH14, ZNF318, ZNF461, CACNB3,
NRAS, ARHGEF39, NKIRAS2, TYMSOS, SERINC1, INCA1, SLC12A4, LCA5, DOCK1, PSMD2, PHACTR4, WDR75, ARF4, FNIP2, CHD5, CUL7, LDB3, MED12L, MED20, PBRM1, BAIAP2-DT, SLC26A10P, APAF1, APLP1, TMEM150A,
LIMS2, AP5B1, KITLG, GFOD3P, DOCK7, TNNC1, ZNF514, SS18, LCAT, DUSP18, GPR137, ZNF680, CCDC74A, DHX30, TFDP2, TMSB4X, PDIA4, ABCB10, NAB2, MPP2, CASP9, ZNF442, FBXO10, TNRC6B, CD276,
SYDE2, EFR3B, MYL9, ZNF589, VASH1, LHX4, DCDC2B, MDK, TUBG2, ADAMTSL5, MEIS3, VARS2, DRC3, FKBP1B, MLLT10, PRR3, GSK3B, TAF11, NELFE, IQCE, TRPC1, EFHC1, FBXO6, OLFM2, TUBA1A,
FAM161B, KAZALD1, ZNF335, ATXN7, MIR3916, PLPPR3, LOC100506674, SWAP70, COBLL1, GALNS, SIPA1, ZNF271P, ATP9A, OGG1, GXYLT1, PROS1, COPB2, CHST6, FER, HNRNPA2B1, TBX21, ALS2, ZBTB40, TBCCD1, OSBPL6,
TYMS, ZSWIM8, ZFTA, FKBP9, MUC6, KPNA1, GPKOW, TULP3, HAT1, KPNA4, FGF11, LANCL2, MAPK11, UPP1, MAP4, HYAL2, COQ10A, YKT6, EDC4, TUBB2A, HDLBP, DPH6, LRRC46, CAMK1, RUBCN,
LOC100505942, ZNF529, SPICE1, AMDHD1, FGD5-AS1, TMED4, SLC17A7, OSBPL11, TCAIM, ATP13A2, CRIP1, PHF23, ZFP69B, NR2F1, LBX2-AS1, AGO4, ID2, PEDS1-UBE2V1, KIF1C, SIRT3, IFT80, USP13, CSGALNACT2, ATF7IP, C22orf46P,
SLC43A2, PPP1R11, KRABD2, TRAM2-AS1, LOC283335, NFYC, ANKS1B, MYH10, POLR2A, BAZ1B, UMAD1, KIF1B, TMEM59L, HEMK2, WWC2, YAP1, ALMS1, CYP51A1, ACBD3, ZNF286A, GFOD2, ZNF114, PEX39, OBSCN, FXR1,
ULK3, CNPY4, H2AZ2, CEP63, MAPK12, DZIP1L, CCDC121, TAF10, HCG11, NICN1, HIC2, LCOR, MFN1, PPP2R5D, LRP4, BTN2A1, TMUB1, RGL2, GTSE1, SELENOW, ZNF430, ADGRL1, FYTTD1, CDC5L, CROCC,
LOC100652758, PLD3, MACF1, ZC2HC1C, NFIB, ZBTB34, FRS3, OPTN, GAB2, ARID1A, HOXC6, PTCH1, DHX38, CCDC88A, GNL1, MRS2, ABHD15, RBFOX3, JAM3, EPOP, ESPL1, PIGX, BCORL1, NUDT17, DLG1,
RAB6B, SRSF9, TRIM5, TTL, IKZF4, CEP164, ZNF850, THUMPD3-AS1, PUDP, LOC100507346, TMEM234, NYAP1, PER1, TMPO, ZNF625-ZNF20, CCT8, TUBD1, CROCCP3, CLCN2, TSC22D2, CAP2, COQ6, HDAC9, SETD5, B3GALT4,
CHFR, FAM171A2, MTHFR, JADE3, PLXNA3, USP34, SAMD14, RCOR1, MIR324, LRRC74BNL, SLC66A1, PRRC2A, FBXO11, NSUN3, KLHDC3, ACVR2B, CCDC92, PPM1B, CHRD, TCAF1, WDR55, CCDC82, LRRC58, DBN1, INTS1,
IVNS1ABP, SMCR8, ZMYM3, PCYT1A, GASK1B, SKIC2, DNAAF5, ISYNA1, NOD1, CUL9, DYNLL1, CA11, ZBTB46, SEC14L1P1, KCNAB3, TBC1D25, RSRC2, GATA2, SPSB2, AP2M1, BBS4, ZSWIM8-AS1, TOM1L2, AKIP1, SEPTIN5,
LDB1, SLC30A4, HMCES, ZKSCAN5, RAB30-DT, DYRK1A, IP6K1, SEPT5-GP1BB, BCL7B, ELP5, C7orf25, CYB5B, S1PR5, YIPF3, ZBTB17, MED12, KMT2D, ZC3HAV1L, SOX4, CACNA2D2, TAF5L, TLCD2, UBTD2, ZNF260, TET1,
MAGEF1, HOXA3, LINC00997, CHKB, AAMDC, CASKIN2, PIANP, GPN3, LOC284600, FBXO24, IQCC, TRRAP, KDM5B, BLTP3A, ASTE1, IGF1R, SLC39A7, SRF, ZNF236, NIP7, NELFCD, ANKRD13B, MAP3K12, PITRM1, LINC03124,
STAG2, OSR2, TMCC1, EGFL8, PHF21A, STAC2, DCAF4, TCF19, ARPC4-TTLL3, NIT1, FKBP10, MTG1, ERICH6, U2AF2, RUSC1, RCOR2, SLC25A14, RAB34, MARCKS, CYP51A1-AS1, DHX16, PPP4R2, AHCTF1, PDE4B, ARB2A,
HEXB, EIF3A, KREMEN2, DENND6A, ZNF670, RUVBL1, FAM222A, ADM, EOGT, ACCS, MAN1A2, DAG1, HSPA1L, GEMIN2P2, RAB7A, ASIC3, ZNF738, ZC3HC1, CEP112, BOLA3-DT, ELOA, ZNF432, EFEMP2, POLE, SBDS,
AFF4, EPOR, ID2-AS1, IGF2BP1, PHF13, PIGP, CTDNEP1, DYM, FAM219B, ZNF268, CENATAC, TSNAXIP1, RAI1, CAPRIN1, DACT3, RPA1, TMEM94, IARS2, EIF4EBP2, THOC5, PALM, ZNF35, RBM3, KMT5A, ASMTL-AS1,
ENOSF1, TRIM39, SCNN1D, JAG1, CREB3, SLC35F2, LINC01521, CPLANE2, RAB42, OGFRL1, ERC1, GOLGB1, CALM3, SEC23A, ARPC5, AGBL5, NCKAP5L, DRC1, WDR6, ADAMTS6, SHANK3, WDR5B, TOR1AIP2, B9D1, PEG10,
POP5, CLBA1, TXNRD3, ZNF10, RHBDL3, TRAK1, ACACB, CTXN1, CDK13, NEURL4, RBM28, LSG1, TRIM11, FGD1, XRCC6, GALK1, SNRPC, LOC100294145, SENP7, GPR161, CFAP251, C2orf68, PIERCE1, APC, EIF4G1,
ROCK2, NT5C3B, COL2A1, KDM6B, RRP36, SEC22C, SCARF2, NLGN3, GORASP1, ATP6V1A, DCAF5, ARPC4, MTCH1, SCML2, COMMD2, CTDSP2, LRRC27, VCP, SMC3, MAP1LC3B, MAP2K4, ZNF391, CEP78, DLGAP1-AS1, FXR2,
GET4, PARL, SENP3, TNNT1, SANBR, WDR45, SGMS1, OPRL1, KIF11, FBXL2, DPY19L1, MRPS30, VMP1, ALPK3, SCYL2, HNRNPU, CMTR1, PRPSAP2, CCDC28B, ZNF695, CCDC102A, EPN2, GNB4, ARF5, PIP5K1A,
ZNF527, ARID2, MMP25, APOE, POFUT4, N4BP3, SNX15, DNAAF19, ERBB2, BAP1, LRP4-AS1, ADAP2, CELSR3, UBTF, KLF12, ZSWIM7, GALNT11, PAFAH1B2, ZNF654, NFU1, LOC100507373, MEIOB, KIF28P, CIRBP-AS1, ZNF467,
GNG5, RP9, MAPK8IP2, XIAP, LUZP1, CLASP2, ZFHX3, TXNDC17, ZNF234, CEP350, DEDD, OCLN, GPLD1, CHRNA3, PIM1, DNM3, OGFRP1, MCUR1, PRICKLE4, SPRY2, PKN3, PCGF2, LYPLA2, PHF14, RBM15B,
TLCD5, MIDN, ZBTB9, IAH1, ZBTB8A, ZNF404, RNPC3, TFAP2E, ZNF232, LINC01465, ZNF436, HOXA-AS3, TMEM106C, UBE2G1, MAD1L1, ABCB8, TOB2, SYT11, SAMD8, SRRT, TEDC1, INTS15, KIF7, SLC4A2, HP1BP3,
C1QTNF12, ZFYVE16, TCTA, CCSAP, C5orf24, ZNF235, ZNF684, PHF1, PRRT1, LUC7L2, CNTROB, ZNF20, MSL1, ENTPD7, KCNIP2, USP42, NONO, MIR2277, TMEM39A, B3GAT3, ZNF821, ZNF184, MGC72080, MSL3, RDH10,
SGSM3, CMTM3, VAMP1, TUBB2B, BTG3, U2SURP, SPRN, TRAPPC1, FAM222B, SLC36A1, GYG2, KIAA1549, IL17RA, TNPO1, SLC35B2, ICA1L, TTC14, DHX36, C18orf54, NDUFAF3, EMILIN3, SLC35A4, DNAJB11, RPN1, RAF1,
ZNF641, SUGCT, ZNF746, SON, PPM1D, DDAH1, LOC100507131, POM121C, ACOT9, JMJD1C-AS1, NTN1, BRSK2, MEIS2, PPP6R3, FAM234B, C6orf47, KAT6B, ATPAF2, ATF2, ABCF3, ZNF233, PCOLCE, BMPR2, PCAT6, CABYR,
ROCK1, UNC13B, LOC100289361, ABCC10, VWA5B2, H2AJ, DCAF1, HMGN4, RUFY2, TCF20, ARL2-SNX15, KIAA0319, KIF3A, MTOR, SKAP2, LOC100506136, ZNF594, ERCC6L2, AKAP10, ELK1, C11orf16, MELK, CBX8, DXO, ARSA,
CENPBD1P, UBA1, ASPNAT, AMOTL2, TTC21A, RTCB, POLR2H, DLGAP1-AS2, DLGAP3, ODAD3, SYP, SOX13, KCNH3, ADCY5, SRA1, FADS1, YWHAE, PRPS2, TRPS1, ARF1, LGMN, DBNL, ADGRG6, DNA2, SPMIP4,
OPN1SW, IWS1, SLC35G1, GUSBP11, C4orf46, CHRM4, PDIA5, FKBP14, PSMC2, CLUL1, ZMYND10, HAP1, LOC642852, PCOLCE-AS1, KHDRBS1, MACROH2A2, COX17, SIDT2, NPPA, RIPK1, FBXL16, COPS6, CSNK2B, SMAD9, ZNF670-ZNF695,
VGLL4, AMMECR1L, ZNF354B, PSEN2, KCTD20, NCAPH2, PPT2-EGFL8, LLGL1

Low expression (515):
GPALPP1, DAZAP1, AKAP11, MTRF1, EMC2, CD79A, NHLH1, COASY, SLC22A4, LINC-PINT, AGGF1, SNORA50A, TPT1, TMEM187, KLHL31, CRSP8P, FLT3LG, SLA2, MAP2K1, TMEM164, FGGY, AUH, HMMR, RFESD, TFB1M,
FNDC8, DUSP10, FBXL4, HSF1, CD47, CIAO2A, RPPH1, GTF2F2, PSME1, OXR1, LEKR1, SRSF8, SETD9, GOLPH3L, NMNAT1, IFT46, RNF139, ZSCAN12, GLRX, FNDC3A, PNPO, PCMTD1, FLJ21408, TIGD2, NMRK1,
LRTM3, DLEU1, TEF, TMEM165, MRPS31, RND1, ZNF707, LINC02878, RPL13AP20, FAM120A, MYLIP, BTG1, AP3S2, DUS2, ZNF274, L3MBTL3, MIR3936HG, ANKRD27, SNORD88C, SNORA31, LINC02901, NHLRC3, MIR4263, MED4, COG3,
TLR9, LOC100506325, SGF29, BOP1, EXOSC5, REM2, SAXO4, RPL18A, GADD45A, NSMCE1, CEP20, RBM41, SNORD73A, ISOC2, TMEM260, DORIP1, NUDT9, PABPC3, SLC19A2, ZNF619, NAA16, NUFIP1, SLC25A28, SPTSSA, GLIPR1L1,
NOAZFP, RNASEL, ZNF706, RRN3, CLVS1, EPM2A, YPEL3, SKP1P2, C1QL3, SETD7, C8orf44, CFAP45, TMEM40, PLB1, WDFY2, LRRCC1, LINC00471, ARF6, NAA20, BCKDHA, ALDOA, MIR4639, LOC649330, SNHG28, INTS6,
SLC10A5, CEP41, STAT4, NRL, LOC100506746, SLC2A12, LMO4, VWA8, LCP1, ALDH3B2, H4C3, PCED1B, IFT57, TIFA, TPP2, CDADC1, UBOX5-AS1, LDLRAD1, SIK1, TMEM192, RNASEH2B, CIART, TPT1-AS1, ADCY10, GCSAM,
SCARNA10, DEXI, MICU2, STARD13, PTGS1, STX17, RXYLT1, SMG1P3, STK4-DT, SUCLA2, NXT1, LOC100130856, TRIM21, ARHGAP18, WWP1, PABPC1, INSIG2, FKBP7, PCGF5, PYROXD2, CCDC122, RPEL1, UTP23, CHMP4B, RUNX1,
MIR3651, ITM2B, DYNLT3, NABP1, IRF2, SCFD2, PAICS, FCMR, INTS6-AS1, TRAF3IP2, RBM26-AS1, EBPL, FOXO3, ZNF250, HNRNPCL1, SNORD18A, LOC648771, UBE2MP1, BCO2, COQ9, RASGRF1, TOP1P1, TMEM203, FBXO32, TBX6,
AMMECR1, RIDA, TIMM9, CAB39L, LOC100129104, TMEM232, CFAP58, SNORA84, ATPSCKMT, ADAM32, CHN2, CD274, DEPP1, SLC31A1, DRP2, LACC1, SHMT2, RPS26, LOC100128077, ABHD4, TPRG1L, DNPEP, TENT2, MRPL18, ZNF785,
STXBP5, CCDC146, PROSER1, RPL9, MAST4, LDHC, GALNT18, TRAPPC6A, MTERF3, ZFAND1, EEF1AKMT1, BABAM2-AS1, ACSL4, TLR1, CUL4A, TXN, FAM227B, BCL2L11, NTAQ1, C8orf44-SGK3, CARD6, MAP3K7CL, LOC100506538, ISCA1, MT1X,
HERPUD1, MSMO1, PATL2, CYP27A1, PELI2, DENND1A, SPATA13, SLX1A, NUDT4, ARMCX3-AS1, TSACC, SAPCD2, SERPINE3, RASGRP3, LITATS1, PPP1R3B, SHLD1, PKNOX1, NUBP2, OSER1, PCNX2, RBKS, CAPS, METTL22, PDZK1,
UQCC4, CDC26, ERAP2, ZNF367, SNORA68, MEIS1, CC2D1A, ORC2, SLC18B1, HAUS8, CDK5RAP1, RPL15, MX2, C8orf33, ERGIC2, PA2G4P4, GARNL3, UQCC1, SPIDR, HDDC3, ZHX2, ANKRD46, KICS2, GPI, ARL9,
UNC45A, MBNL2, MTDH, COX14, FKBP15, NT5DC1, UNC93B1, TMEM64, COG6, PTER, UTP25, CPS1, MTRR, DNAJA3, RAB14, NAT1, LOC100507412, NCOA7, CSGALNACT1, DDX60, RPL8, ESD, TMC3, RAP1GDS1, CCNH,
S100A3, FMN1, ACYP2, ZFAS1, FAM111B, LOC653739, KPNA3, SORD, MYO18A, CORIN, AZIN1, DHRS1, ARHGAP24, NDUFAF5, C8orf76, LAPTM5, ASIP, CDK19, NAPB, DCTPP1, UTP14C, PIP4P1, CD55, WBP4, RPSAP9,
VCPKMT, IQCH, AFF1, DPP7, GALNT7, UBE2Q2, EPCIP-AS1, CLMP, ZSCAN12P1, TMX1, C9orf43, RAD51B, LINC00963, TFAP4, TAGLN2, PLPBP, RBM43, FP6628, C4orf33, PPP3CA-DT, SNORD51, TBC1D31, RPL35, MRPL58, FAH,
TMTC2, BRWD3, CBFA2T2, ALPK1, ASB7, STXBP5-AS1, MIR4750, PLCXD2, LOC100506551, IFI27L2, GCLC, TECR, PHEX, FHAD1, PCTP, MRPS34, NAMPT, BOLA1, TLR6, TRIM6-TRIM34, HK2, UHMK1, NDUFV3, CIDEB, TRIM69,
TRIM6, TMEM131, AP5M1, BST1, MIR1909, SMARCA4, RPL21, PNP, TRANK1, MPZ, TM9SF4, LRR1, OIP5-AS1, METTL26, WDR4, ARMCX3, SNORD58B, APOL4, FLJ44635, ZC3H12A, TRAF2, IQCK, MIR1244-2, HLA-DOB, ELL2,
TMEM123, SVIP, UBAC1, TNFRSF21, MPL, GBP1, SLC25A32, SLC5A10, CCDC175, DERL1, CAMK2D, MCMDC2, DAB2, VCPIP1, IFI16, PTPA, MIP, SPATA9, ZBTB2, IFIT5, SNX5, CYC1, PI4KAP1, MRPS2, PMS2P9,
DDX60L, LOC100133286, GINM1, SLC39A11, LOC100506562, ZHX1-C8orf76, PCYOX1L, TTLL11, CENPP, SLC9A8, BACH2, ABCC6, ZNF688, LOC143188, LINC01588, CBR3-AS1, RRS1, LRRC8D, C2orf69, BDH2, RUNX2, FAM13A-AS1, AASDH, ZNF132, PIGF,
UBC, BABAM2, ANKEF1, SELPLG, SNORD102, ARHGDIB, NAA30, ALG11, CARD19, NAV2, LOC100128361, MIR1244-1, ARMC1, PPIF, LRCH1, SUGT1, POLR1D, ALG2, DTWD1, COG4, RMND1, SCML1, SAMD9, AGAP11, CISD1,
UBOX5, CFAP68, SNORA65, C1QTNF3-AMACR, MTHFD1L, ZSCAN29, U2AF1L4, DAAM1, NACA4P, DYDC2, RPL7A, PDE4DIP, PSD3, LINC00847, EGR2
